GO term: iron ion transport
Species: Macaca mulatta
Database: Gene Ontology annotations
Description: The directed movement of iron (Fe) ions into, out of or within a cell, or between cells, by means of some agent such as a transporter or pore.
Identifier: GO:0006826
Synonyms: iron transport
Parent terms: is a transition metal ion transport
Child terms with annotated genes: iron import into cell (4); transferrin transport (10); iron ion transmembrane transport (13); iron coordination entity transport (12)
Aspect: biological process
Evidence codes: IBA biological aspect of ancestor; IEA electronic annotation

Genes annotated directly (5):
- FTH1 (ferritin heavy chain 1): involved in, IEA; IBA
- LOC707011: involved in, IBA; IEA
- LTF (lactotransferrin): involved in, IBA
- MELTF (melanotransferrin): involved in, IBA; IEA
- TF (transferrin): involved in, IEA; IBA

Genes annotated directly: involved in, IEA (8):
- A0A5F8AH36
- FTHL17 (ferritin heavy chain like 17)
- FTL (ferritin light chain)
- FTMT (ferritin mitochondrial)
- SLC11A1 (solute carrier family 11 member 1)
- SLC11A2 (solute carrier family 11 member 2)
- SLC41A2 (solute carrier family 41 member 2)
- TFRC (transferrin receptor)

Further genes annotated to more specific terms (28):
- FLVCR2 (FLVCR heme transporter 2)
- HFE (homeostatic iron regulator)
- RAB11B (RAB11B, member RAS oncogene family)
- B2M (beta-2-microglobulin)
- CLTC (clathrin heavy chain)
- ABCB7 (ATP binding cassette subfamily B member 7)
- DNM2 (dynamin 2)
- HPX (hemopexin)
- SLC48A1 (solute carrier family 48 member 1)
- LCN2 (lipocalin 2)
- SCARA5 (scavenger receptor class A member 5)
- SLC39A8 (solute carrier family 39 member 8)
- SLC39A14 (solute carrier family 39 member 14)
- SLC25A28 (solute carrier family 25 member 28)
- MCOLN1 (mucolipin TRP cation channel 1)
- FLVCR1 (FLVCR choline and heme transporter 1)
- ABCC5 (ATP binding cassette subfamily C member 5)
- SLC25A37 (solute carrier family 25 member 37)
- ABCB6 (ATP binding cassette subfamily B member 6)
- ARHGAP1 (Rho GTPase activating protein 1)
- ATG9A (autophagy related 9A)
- LMTK2 (lemur tyrosine kinase 2)
- SLC22A17 (solute carrier family 22 member 17)
- SLC40A1 (solute carrier family 40 member 1)
- TFR2 (transferrin receptor 2)
- SLC46A1 (solute carrier family 46 member 1)
- REP15 (RAB15 effector protein)
- PGRMC2 (progesterone receptor membrane component 2)
